# autosomal dominant nonsyndromic deafness 15

Organism: Homo sapiens
Source: Rat Genome Database disease ontology annotations
Evidence codes: IAGP association of genotype and phenotype; ISS sequence or structural similarity

An autosomal dominant nonsyndromic deafness that is characterized by postlingual onset with high frequency progressive hearing loss and has material basis in mutation in the POU4F3 gene on chromosome 5q32.

Genes annotated directly (1):
- POU4F3 (POU class 4 homeobox 3): IAGP from OMIM; ISS from MouseDO

Identifier: DOID:0110546
Synonyms: autosomal dominant deafness 15; autosomal dominant deafness 52; autosomal dominant nonsyndromic deafness 52; AUTOSOMAL DOMINANT NONSYNDROMIC HEARING LOSS 15; DEAFNESS, AUTOSOMAL DOMINANT 42; DFNA15
Parent terms: is a autosomal dominant nonsyndromic deafness
